Organism: Homo sapiens
Source: miEAA, GO Annotations indirect mature

microRNAs (4):
- hsa-miR-125a-5p
- hsa-miR-125b-5p
- hsa-miR-335-5p
- hsa-miR-34a-5p

microRNA set: positive regulation of transcription involved in exit from mitosis (GO:0007072)
